Organism: Homo sapiens
Source: ChEA3 tissue library, all tissues
Content: genes co-expressed with the factor in samples of this tissue

Co-expressed genes (300):
VSX2, RORB, PCARE, SLC1A7, PIP4K2B, ASTN1, GPATCH8, RP11-19G24.2, LGR4, RP5-1041C10.3, ILDR2, IMPG2, TCAF2P1, ZNF554, CTD-2027I19.2, RPL35AP3, RP3-461F17.1, IGFBPL1, RBP3, RNF112, NHLH1, SORCS2, ODR4, AMER2, NRL,
MAB21L1, NEUROG1, CLASP2, CHDH, RP11-115D7.3, RP11-700P18.1, AC002310.10, PCBP4, CCDC171, FCF1P6, FAT3, CADPS, RHBDL3, HES6, ZNF117, ZNF704, RP11-19N8.2, SRRM4, USH2A, PPP1R15B, LIN9, CHD7, RGS8, NKAIN3, PCDHGA4,
PDC, OTX2, DCC, RXRG, GTF2IP1, LRRC8B, SH3BP5, CCDC191, NRIP2, HSPD1P11, HECW1, CRYBG3, CRB1, ELAVL2, VKORC1L1, EPHB2, SACS, ABCA4, AC098826.5, IL33, IMPG1, CEP128, FGD4, DISP3, GNB3,
CEP63, RP11-124L9.2, BAZ2B, OR7E26P, PHIP, KCTD15, HDAC9, RP11-752G15.4, ZFP69B, RPL26P30, RPL21P32, VPS33B, RUFY2, DOK6, PDE6H, HMX1, DRD2, TMTC2, EML1, AASDH, POU3F4, STMN1, SCN3B, SNRPGP18, KALRN,
RP11-611O2.2, FYTTD1P1, STAU2, RP11-475I24.1, MGAT4D, SNHG33, PTPN4, SHPRH, RP11-73B8.2, SOX11, MON2, NBEA, LRFN5, RP11-529A4.4, DST, DYNC1I2P1, ZNF329, ST18, RP4-814D15.1, TSPAN11, RP1, PCDHB17P, TMEM178B, TUT7, EYS,
RCOR2, SORCS1, DPYSL4, MIB1, IDE, RAB6D, FIP1L1, RP4-669P10.19, LRP6, ITFG2, FAM197Y9, CAMKV, TET1, FMN2, RP11-390F4.2, XKR7, SOX4, ZNF462, ZNF292, SUPT16H, DACH1, MCRIP1, DLL3, PHB1P7, ZNF197,
SYNE2, ADGRV1, SOX5, TRAPPC6B, KCNV2, KCNQ3, YBX1P10, FRYL, SLC25A14P1, FOXA2, CAP2P1, ANO2, AC010886.2, ADGRL3, HMGB1P1, MYO16, TMEFF1, ELAVL4, INSM1, CEP162, NFIA, RASA4CP, PDE11A, ZNF772, PNKDP1,
RBM28, FABP7P1, PCDH9, RP11-744K17.8, KDM1A, FLRT3, RPL13P4, SHOX2, NHLH2, CHST8, STOX2, GLYATL1P2, C14orf132, AFDN, MTCL3, AKT3, NKAIN1, PGAP1, RP11-401L13.4, BSND, RP11-576N17.3, CTD-2014N11.1, POU6F1, UBLCP1, HMBOX1,
KRABD5, DCHS1, NKAIN4, SIX6, GPR161, ALMS1, SSTR2, SRGAP3, GP5, DIPK2A, GPC2, IGDCC3, RPS20P15, BICRA, NCAM1, CAND1, MRPS17P1, NIPBL, TCAM1P, CDHR1, NOVA2, AL360294.1, TIA1, POU3F2, EMSY,
ZNF480, FRMD8P1, TMEM215, ZKSCAN3, PNPLA5, GRM6, PIGK, THSD7A, IGSF9B, BCL7A, WDFY3, TUBGCP4, KIF1B, SLC44A3, LL0XNC01-221F2.2, TENM4, FZD3, RP1-101G11.2, NNAT, RPL35AP31, ACVR2A, EVI5, AUTS2, SYT11, PPP3R2,
LHX3, WDR17, RP1-223H12.5, PDHA1P1, CH17-64J14.4, COL11A1, PTPRD, ATP1B1P1, DBF4B, TAGLN3, RP3-403A15.5, MDGA1, RBMX, RP11-99A14.1, MYT1, RP11-298A10.1, ROBO1, SSBP3, OGG1, PTPRQ, SLC25A46, RP11-700P18.2, RP5-836E8.1, CECR7, KIAA1614,
YPEL5P2, TAS2R14, UGGT2, TNRC18P2, STON2, ANKRD33B, PLCH2, ZNF608, AGAP1, RPS16P5, TNRC18P3, SLC22A23, MAP1B, PTPN13, BHLHE22, PRRG4, HECTD4, RUFY3, CRACD, ZFAND2A, MPPED2, CEP170, DNAJC28, CRHR2, NEUROD1

Transcription factor: NEUROD4 (neuronal differentiation 4)
